GO term: ciliary basal body
Species: Macaca mulatta
Database: Gene Ontology annotations
Description: A membrane-tethered, short cylindrical array of microtubules and associated proteins found at the base of a eukaryotic cilium (also called flagellum) that is similar in structure to a centriole and derives from it. The cilium basal body is the site of assembly and remodeling of the cilium and serves as a nucleation site for axoneme growth. As well as anchoring the cilium, it is thought to provide a selective gateway regulating the entry of ciliary proteins and vesicles by intraflagellar transport.
Identifier: GO:0036064
Synonyms: cilial basal body; cilium basal body; kinetosome; microtubule basal body
Parent terms: is a microtubule organizing center; part of cilium
Child terms with annotated genes: kinociliary basal body (3)
Aspect: cellular component
Evidence codes: IBA biological aspect of ancestor; IEA electronic annotation; ISS sequence or structural similarity

Genes annotated directly (10):
- GAS2L2 (growth arrest specific 2 like 2): colocalizes with, IEA
- TTLL4 (tubulin tyrosine ligase like 4): is active in, IBA; IEA
- IFT81 (intraflagellar transport 81): is active in, IBA | located in, IEA | part of, IEA
- GLE1 (GLE1 RNA export mediator): part of, IEA
- IFT80 (intraflagellar transport 80): located in, IEA | is active in, IEA
- TTLL9 (tubulin tyrosine ligase like 9): is active in, IEA; IBA
- MARK4 (microtubule affinity regulating kinase 4): located in, IEA | part of, IEA
- TTLL6 (tubulin tyrosine ligase like 6): is active in, IBA; IEA | located in, IEA
- AHI1 (Abelson helper integration site 1): located in, IEA; ISS | is active in, IBA
- TTLL1 (TTL family tubulin polyglutamylase complex subunit L1): located in, IEA | is active in, IEA; IBA

Genes annotated directly: located in, IEA | is active in, IBA (15):
ARMC9, BBS7, CEP19, CEP20, CEP41, CEP78, CIBAR1, CIBAR2, CIMAP3, DYNC2LI1, DZIP1, DZIP1L, IFT54, RTTN, TBC1D31

Genes annotated directly: located in, IEA (130):
CFAP70, EVC2, C14H11orf97, ARL6, CEP170, PTPN23, DAAM1, PTK2, LUZP1, CDC45, DYNC2I2, CDK5RAP2, RABEP2, PDE6D, HDAC6, KATNIP, CEP43, IFT74, USH1G, RPGR, CCDC81, ALMS1, ARL2BP, IFT46, FANK1,
LRRC45, CENPF, CROCC, CETN3, CCDC146, TMEM216, AURKA, CEP128, WHRN, SDCCAG8, C2CD3, RAB28, RPGRIP1L, KIZ, GLI1, RP2, IFT122, DLG5, DRC2, TBC1D7, NIN, CCDC88A, CNTROB, CEP44, NEDD9,
MAP4, CEP290, WDR11, DCTN1, USH2A, CEP152, ALPK1, EVC, WDR19, NME7, ERC1, CDK10, CADPS2, KIF20B, CCDC178, MAPK15, CRYBG3, PKHD1, CCT8, PIN1, CFAP410, BBOF1, LRGUK, TACC3, CCDC170,
CEP192, TEX12, CKAP2, MKS1, BBIP1, SAXO4, SLAIN2, MLF1, IFT57, ATXN10, WDR35, CSNK1D, CCDC66, SPICE1, FAM161A, CFAP90, PKD2, TOGARAM1, CSNK1A1L, CAMSAP3, CYLD, IQCB1, CEP89, CIMIP2A, ARHGAP35,
STIL, INTU, GLI2, DAW1, IFT52, SCLT1, MAP2K1, TBC1D30, CAMSAP2, CDKL5, B9D2, SPACA9, JADE1, DCTN2, CEP131, RUVBL1, B9D1, CEP350, SPAG5, CSNK1A1, MAPRE1, ENKD1, MPHOSPH9, MKKS, EFHC2,
FAM184A, KIFAP3, AKT1, AGBL2, PSMB4

Genes annotated directly: is active in, IBA | located in, IEA (36):
SAXO1 CFAP20 IFT140 CFAP157 BEND5 NEDD1 IFT56 CCDC61 CFAP100 TTLL11 PCM1 RILPL1 SSNA1 POC1A TOPORS IFT20 TTBK2 TTC8 FBF1 CFAP206 BBS2 CPLANE2 ODAD3 CCSAP TAPT1
BBS4 ODF2L CEP63 IFT88 SPATA7 KNCN CFAP263 POC1B ENTR1 OFD1 SSX2IP

Genes annotated directly: is active in, IBA (14):
- A0A5F7ZDU3
- CFAP126 (cilia and flagella associated protein 126)
- CFAP184 (cilia and flagella associated protein 184)
- DRC4 (dynein regulatory complex subunit 4)
- FBXW8 (F-box and WD repeat domain containing 8)
- IFT172 (intraflagellar transport 172)
- KIAA0586 (KIAA0586)
- LOC100430938
- LOC718515 (stabilizer of axonemal microtubules 2)
- NPHP4 (nephrocystin 4)
- RILPL2 (Rab interacting lysosomal protein like 2)
- TTLL2 (tubulin tyrosine ligase like 2)
- TTLL5 (tubulin tyrosine ligase like 5)
- TTLL7 (tubulin tyrosine ligase like 7)

Genes annotated directly: is active in, IEA (4):
BLOC1S6, CCDC57, EXOC7, PRKCA

Further genes annotated to more specific terms (1):
CDC14A
